receptor clustering
Macaca mulatta, Gene Ontology annotations

The receptor metabolic process that results in grouping of a set of receptors at a cellular location, often to amplify the sensitivity of a signaling response.

Identifier: GO:0043113
Parent terms: is a protein localization to membrane
Child terms with annotated genes: skeletal muscle acetylcholine-gated channel clustering (3); neurotransmitter-gated ion channel clustering (7); neurexin clustering involved in presynaptic membrane assembly (1); neuroligin clustering involved in postsynaptic membrane assembly (1)
Aspect: biological process
Evidence codes: IBA biological aspect of ancestor; IEA electronic annotation; ISS sequence or structural similarity

Genes annotated directly (2):
- AGRN (agrin): involved in, IBA; IEA
- MAGI2 (membrane associated guanylate kinase, WW and PDZ domain containing 2): involved in, IBA; ISS

Genes annotated directly: involved in, IEA (9):
- CD53 (CD53 molecule)
- FLNA (filamin A)
- ITGA4 (integrin subunit alpha 4)
- ITGAL (integrin subunit alpha L)
- ITGB2 (integrin subunit beta 2)
- ITGB7 (integrin subunit beta 7)
- MADCAM1 (mucosal vascular addressin cell adhesion molecule 1)
- PIGR (polymeric immunoglobulin receptor)
- PTN (pleiotrophin)

Genes annotated directly: involved in, IBA (6):
A0A1D5QGH4, DLG1, DLG2, DLG3, LRRC7, PICK1

Further genes annotated to more specific terms (11):
CDH2, DLG4, GPHN, LHFPL4, LRP4, MUSK, NLGN1, RAPSN, RELN, SHANK3, SHISA7
